Organism: Mus musculus
Source: Alliance of Genome Resources curated wild-type expression
Aspect: anatomical structure

Genes expressed here (68):
- Arnt (aryl hydrocarbon receptor nuclear translocator): (TS15, RNA in situ) PMID:9545558
- Atoh1 (atonal bHLH transcription factor 1): (TS15, RNA in situ) PMID:7721778
- Cdc45 (cell division cycle 45): (TS15, RNA in situ) PMID:10051334
- Cdh6 (cadherin 6): (TS15, RNA in situ) PMID:9126293; (TS15, RNA in situ) PMID:16508307
- Celsr3 (cadherin, EGF LAG seven-pass G-type receptor 3): (TS15, RNA in situ) PMID:11677057
- Daam1 (dishevelled associated activator of morphogenesis 1): (TS15, RNA in situ) PMID:15533824
- Dll3 (delta like canonical Notch ligand 3): (TS15, RNA in situ) PMID:9272948; (TS15, RNA in situ) PMID:11118901
- Drgx (dorsal root ganglia homeobox): (TS15, RNA in situ) PMID:23047619
- Ednrb (endothelin receptor type B): (TS15, knock-in reporter) PMID:12812796
- Eya2 (EYA transcriptional coactivator and phosphatase 2): (TS15, RNA in situ) PMID:9006082; (TS15, knock-in reporter) PMID:33715274
- Fgf17 (fibroblast growth factor 17): (TS15, RNA in situ) PMID:9651520
- Fgf18 (fibroblast growth factor 18): (TS15, RNA in situ) PMID:31290205; (TS15, RNA in situ) PMID:9651520
- Fgf8 (fibroblast growth factor 8): (TS15, RNA in situ) PMID:9651520
- Fscn1 (fascin actin-bundling protein 1): (TS15, RNA in situ) PMID:15465486
- Gadd45a (growth arrest and DNA-damage-inducible 45 alpha): (TS15, RNA in situ) PMID:21843656
- Gadd45g (growth arrest and DNA-damage-inducible 45 gamma): (TS15, RNA in situ) PMID:21843656
- Gtf2ird1 (general transcription factor II I repeat domain-containing 1): (TS15, immunohistochemistry) PMID:12971990
- Hes6 (hairy and enhancer of split 6): (TS15, RNA in situ) PMID:10851137; (TS15, RNA in situ) PMID:11044617
- Heyl (hairy/enhancer-of-split related with YRPW motif-like): (TS15, RNA in situ) PMID:11044625
- Hif1a (hypoxia inducible factor 1, alpha subunit): (TS15, RNA in situ) PMID:9545558
- Irx1 (Iroquois homeobox 1): (TS15, RNA in situ) PMID:9486539
- Irx3 (Iroquois related homeobox 3): (TS15, RNA in situ) PMID:9486539
- Isl1 (ISL1 transcription factor, LIM/homeodomain): (TS15, knock-in reporter) PMID:23906961; (TS15, immunohistochemistry) PMID:21674689
- Itga4 (integrin alpha 4): (TS15, immunohistochemistry) PMID:9758701
- Kirrel3 (kirre like nephrin family adhesion molecule 3): (TS15, RNA in situ) PMID:18022324
- Lingo1 (leucine rich repeat and Ig domain containing 1): (TS15, RNA in situ) PMID:18297755
- Lingo3 (leucine rich repeat and Ig domain containing 3): (TS15, RNA in situ) PMID:18297755
- Mir103-1 (microRNA 103-1): (TS15, RNA in situ) PMID:20558326
- Mir103-2 (microRNA 103-2): (TS15, RNA in situ) PMID:20558326
- Mir130a (microRNA 130a): (TS15, RNA in situ) PMID:20558326
- Mir130b (microRNA 130b): (TS15, RNA in situ) PMID:20558326
- Myt1 (myelin transcription factor 1): (TS15, RNA in situ) PMID:24214099
- Nefm (neurofilament, medium polypeptide): (TS15, immunohistochemistry) PMID:8224839; (TS15, immunohistochemistry) PMID:7789282; 2 more
- Neurod1 (neurogenic differentiation 1): (TS15, RNA in situ) PMID:7754368; (TS15, immunohistochemistry) PMID:15003631
- Nhlh1 (nescient helix loop helix 1): (TS15, RNA in situ) PMID:10079519
- Nhp2 (NHP2 ribonucleoprotein): (TS15, RNA in situ) PMID:41803115
- Notch1 (notch 1): (TS15, RNA in situ) PMID:8645602
- Nrp1 (neuropilin 1): (TS15, immunohistochemistry) PMID:21852397
- Nrp2 (neuropilin 2): (TS15, RNA in situ) PMID:17443771; (TS15, RNA in situ) PMID:32984348
- Nsun2 (NOL1/NOP2/Sun domain family member 2): (TS15, RNA in situ) PMID:23816522
- Nsun3 (NOL1/NOP2/Sun domain family member 3): (TS15, RNA in situ) PMID:23816522
- Nsun5 (NOL1/NOP2/Sun domain family, member 5): (TS15, RNA in situ) PMID:23816522
- Nsun6 (NOL1/NOP2/Sun domain family member 6): (TS15, RNA in situ) PMID:23816522
- Ntn3 (netrin 3): (TS15, RNA in situ) PMID:10366627
- Ntrk2 (neurotrophic tyrosine kinase, receptor, type 2): (TS15, RNA in situ) PMID:2171894
- Numbl (numb-like): (TS15, RNA in situ) PMID:9169836
- Otx2 (orthodenticle homeobox 2): (TS15, RNA in situ) PMID:7607086
- P2rx3 (purinergic receptor P2X, ligand-gated ion channel, 3): (TS15, immunohistochemistry) PMID:12351197
- Panx1 (pannexin 1): (TS15, RNA in situ) PMID:26453396
- Pcp4 (Purkinje cell protein 4): (TS15, RNA in situ) PMID:12609609
- Plp1 (proteolipid protein (myelin) 1): (TS15, RNA in situ) PMID:7869079; (TS15, RNA in situ) PMID:9373029
- Pou4f1 (POU domain, class 4, transcription factor 1): (TS15, immunohistochemistry) PMID:8645597
- Rapgef5 (Rap guanine nucleotide exchange factor (GEF) 5): (TS15, RNA in situ) PMID:31163262
- Reln (reelin): (TS15, RNA in situ) PMID:9337136
- Rhbdl3 (rhomboid like 3): (TS15, RNA in situ) PMID:11900977
- Rhob (ras homolog family member B): (TS15, RNA in situ) PMID:10906464
- Ric8a (RIC8 guanine nucleotide exchange factor A): (TS15, knock-in reporter) PMID:12971991
- Rps6kb1 (ribosomal protein S6 kinase B1): (TS15, immunohistochemistry) PMID:20085809
- Sox10 (SRY (sex determining region Y)-box 10): (TS15, RNA in situ) PMID:11532923; (TS15, RNA in situ) PMID:9425902; 5 more
- St18 (suppression of tumorigenicity 18): (TS15, RNA in situ) PMID:24214099
- Stmn2 (stathmin-like 2): (TS15, RNA in situ) PMID:9539123
- Tes (testin LIM domain protein): (TS15, knock-in reporter) PMID:17937400
- Tfap2a (transcription factor AP-2, alpha): (TS15, RNA in situ) PMID:1989904
- Tmsb4x (thymosin, beta 4, X chromosome): (TS15, RNA in situ) PMID:7739809
- Trp53inp2 (transformation related protein 53 inducible nuclear protein 2): (TS15, RNA in situ) PMID:17238154
- Tubb3 (tubulin, beta 3 class III): (TS15, immunohistochemistry) PMID:26453396; (TS15, immunohistochemistry) PMID:12217323; 2 more
- Zeb1 (zinc finger E-box binding homeobox 1): (TS15, knock-in reporter) PMID:16598713
- Zfp24 (zinc finger protein 24): (TS15, RNA in situ) PMID:18096443

Structure: trigeminal preganglion
Identifier: EMAPA:16663
Parent terms: is a cranial preganglion
